TGM4 (Homo sapiens): relations recorded in MSigDB transcription factor motif sets

TGM4 has its expression controlled by CBFA2T2; CBFA2T3; FOXA1; NF1; POU2F1; RUNX1.